Organism: Homo sapiens
Source: Alliance of Genome Resources disease annotations
Evidence codes: IAGP association of genotype and phenotype; IEA electronic annotation

Associated genes (1):
- CLDN16 (claudin 16): implicated via orthology, IEA based on Cldn16 (Mmu) | implicated, IAGP

Disease: renal hypomagnesemia 3
A hypomagnesemia characterized by autosomal recessive inheritance of excessive urinary Ca(2+) and Mg(2+) excretion that has material basis in homozygous or compound heterozygous mutation in the CLDN16 gene on chromosome 3q28.
Identifier: DOID:0060880
Synonyms: CLDN16-RELATED CONDITION; familial primary hypomagnesemia with hypercalciuria and nephrocalcinosis without severe ocular involvement; FHHNC without severe ocular involvement; HOMG3; primary hypomagnesemia due to defect in renal tubular transport of magnesium; renal hypomagnesemia type 3
Parent terms: is a primary hypomagnesemia
